# Zimmerman Laband Syndrome

Organism: Rattus norvegicus
Source: Rat Genome Database disease ontology annotations
Evidence codes: ISO sequence orthology

Genes annotated directly (2):
- Atp6v1b2 (ATPase H+ transporting V1 subunit B2): ISO from ClinVar; ISO from CTD PMID:25915598
- Kcnh1 (potassium voltage-gated channel subfamily H member 1): ISO from ClinVar PMID:25741868; ISO from CTD PMID:25915598

Further genes annotated to more specific terms (2):
- Galnt13 (polypeptide N-acetylgalactosaminyltransferase 13)
- Kcnn3 (potassium calcium-activated channel subfamily N member 3)

Identifier: DOID:9004260
Synonyms: Laband syndrome; Zimmermann-Laband syndrome
Parent terms: is a gingival fibromatosis; is a syndrome; is a Congenital Hand Deformities; is a Multiple Abnormalities; is a Craniofacial Abnormalities
Child terms with annotated genes: Zimmermann-Laband Syndrome 1 (1); Zimmermann-Laband Syndrome 3 (2); Zimmermann-Laband Syndrome 2 (1)
